# ubiquitin recycling

Organism: Macaca mulatta
Source: Gene Ontology annotations
Aspect: biological process
Evidence codes: IEA electronic annotation

Any process involved in the maintenance of an internal steady state of ubiquitin monomers and free ubiquitin chains at the level of the cell by recycling ubiquitin from proteasome-bound ubiquitinated intermediates.

Genes annotated directly (2):
- IDE (insulin degrading enzyme): involved in, IEA
- VPS54 (VPS54 subunit of GARP complex): involved in, IEA

Further genes annotated to more specific terms (6):
- PRKN (parkin RBR E3 ubiquitin protein ligase)
- RNF135 (ring finger protein 135)
- TRIM32 (tripartite motif containing 32)
- TRIM6 (tripartite motif containing 6)
- UBE2K (ubiquitin conjugating enzyme E2 K)
- UBE2S (ubiquitin conjugating enzyme E2 S)

Identifier: GO:0010992
Parent terms: is a cellular homeostasis
Child terms with annotated genes: free ubiquitin chain polymerization (6)
